Organism: Homo sapiens
Source: KEA3, mentha library
Content: binding partners from mentha

Interacting proteins (48):
- HERC2 (HECT and RLD domain containing E3 ubiquitin protein ligase 2)
- HSPA5 (heat shock protein family A (Hsp70) member 5)
- DUSP18 (dual specificity phosphatase 18)
- TMX1 (thioredoxin related transmembrane protein 1)
- MBLAC2 (metallo-beta-lactamase domain containing 2)
- MRAP2 (melanocortin 2 receptor accessory protein 2)
- PICK1 (protein interacting with PRKCA 1)
- RAET1E (retinoic acid early transcript 1E)
- TMEM216 (transmembrane protein 216)
- ZNF267 (zinc finger protein 267)
- BCAM (basal cell adhesion molecule (Lutheran blood group))
- NID2 (nidogen 2)
- MAP1LC3A (microtubule associated protein 1 light chain 3 alpha)
- EFNA3 (ephrin A3)
- EFNA5 (ephrin A5)
- TUBA4A (tubulin alpha 4a)
- CDC50A (cell division cycle 50 P4-ATPase accessory subunit A)
- EFNA2 (ephrin A2)
- AFDN (afadin, adherens junction formation factor)
- AGAP1 (ArfGAP with GTPase domain, ankyrin repeat and PH domain 1)
- GNB1 (G protein subunit beta 1)
- LRRIQ1 (leucine rich repeats and IQ motif containing 1)
- HLA-DPA1 (major histocompatibility complex, class II, DP alpha 1)
- UBR2 (ubiquitin protein ligase E3 component n-recognin 2)
- IL17RC (interleukin 17 receptor C)
- MTMR14 (myotubularin related protein 14)
- BORA (BORA aurora kinase A activator)
- RPL23 (ribosomal protein L23)
- CDC50B (cell division cycle 50 P4-ATPase accessory subunit B)
- IARS2 (isoleucyl-tRNA synthetase 2, mitochondrial)
- EFNA4 (ephrin A4)
- EPHA10 (EPH receptor A10)
- STYX (serine/threonine/tyrosine interacting protein)
- EMC1 (ER membrane protein complex subunit 1)
- EPHA2 (EPH receptor A2)
- SMOC1 (SPARC related modular calcium binding 1)
- NPTX1 (neuronal pentraxin 1)
- WNT5A (Wnt family member 5A)
- TMPRSS11B (transmembrane serine protease 11B)
- EPHA4 (EPH receptor A4)
- EPHA3 (EPH receptor A3)
- TMEM231 (transmembrane protein 231)
- CACNG2 (calcium voltage-gated channel auxiliary subunit gamma 2)
- MANSC1 (MANSC domain containing 1)
- MICA (MHC class I polypeptide-related sequence A)
- OAF (out at first homolog)
- DUSP26 (dual specificity phosphatase 26)
- PC (pyruvate carboxylase)

Kinase: EPHA7 (EPH receptor A7)
